ISTMES2
Homo sapiens, Harmonizome dataset CCLE Cell Line Gene CNV Profiles

disease: mesothelioma (Cell Line Ontology, CLO_0006973)

Set type: cell line
Association: gene-cell line associations by copy number variation of gene across cell lines
Measurement: copy number variation by microarray

High copy number (188):
ROBO1, NUDT18, HR, FHIP2B, LOC286114, GBE1, EBLN2, LINC00870, SHQ1, GXYLT2, RYBP, PROK2, GPR27, PPP4R2, MIR1284, EIF4E3, NAT1, NAT2, XPO7, DOK2, GFRA2, NPM2, FGF17, INTS10, LPL,
LZTS1-AS1, LZTS1, ATP6V1B2, DMTN, LOC100128993, ASAH1, PDZRN3, PCM1, ROBO2, WDR11, RHD, CNTN3, FOXP1, SH2D4A, ZNF717, FGL1, MIR3136, UBA3, TMF1, ARL6IP5, LMOD3, TAFA4, EOGT, MTUS1, TAFA1,
ZNF654, C3orf38, SLC18A1, FRMD4B, CSGALNACT1, VPS37A, MTMR7, PSD3, SLC7A2, PDGFRL, CGGBP1, HTR1F, EIF5AL1, CNOT7, ZDHHC2, MICU3, CADM2-AS2, GRIP1, MIR4795, CHMP2B, POU1F1, MIR5688, MITF, VGLL3, FBXW7,
LARGE1, MIR4273, LINC00960, FRG2C, MIR1324, FAM86DP, CADM2, AA06, CCL2, CCL7, CCL11, LINC00971, SLC35G3, NLE1, RAD51D, FNDC8, CCL8, CCL13, RFFL, RAD51L3-RFFL, TEFM, ZNF830, SLFN12, SLFN5, SLFN13,
CCT6B, LIG3, UNC45B, CCL1, SLFN11, SLFN12L, SLFN14, PEX12, SNORD7, DPRXP4, ADAP2, TMEM132E, TMEM132E-DT, SUZ12, SH3GL1P2, MIR4733, RNF135, SH3GL1P1, MIR4725, MIR193A, MIR365B, TMEM98, TBC1D29P, ARGFXP2, TBC1D3H,
LRRC37BP1, UTP6, SPACA3, MIR4724, RHOT1, PSMD11, GOSR1, PGBDF, MMP28, CORO6, SUZ12P1, COPRS, GAS2L2, RASL10B, AP2B1, LRRC37B, ATAD5, MIR632, ZNF207, KCNH4, GHDC, HCRT, CDK5R1, CCL23, TP53I13,
GIT1, ABHD15, ANKRD13B, TAF15, RDM1, LYZL6, CCL5, RAB11FIP4, OMG, EVI2B, CCL16, CCL18, CCL14, MIR3184, MIR423, CRLF3, C17orf75, KAT2A, HSPB9, RAB5C, DHX58, CCL3, TATDN2, NKIRAS2, CCL15,
CCL15-CCL14, RHBDL3, CPD, HEATR9, EVI2A, NSRP1, MIR5010, PLEKHH3, TUBG2, CCR10, EFCAB5, ZNF385C, ATP6V0A1

Low copy number (695):
SPIDR, DNAH1, TCP10L2, SYNE1, SESTD1, LINC01242, CCDC169-SOHLH2, SOHLH2, BMP1, OCA2, CCDC144BP, PHF7, BAP1, NUP62, IL4I1, FAM106A, AGBL2, FNBP4, CDKN2A-AS1, IFNA7, IFNA10, IFNK, C9orf72, NUP160, RABGAP1L,
BMERB1, STMN4, IFNA4, ICE2, MIR873, MTCH2, PTPMT1, NDUFS3, FAM180B, C1QTNF4, KBTBD4, MIR876, LOC649352, IFNA21, LRRC19, HACD4, ACP2, NR1H3, CSTPP1, MYBPC3, MADD, PPP1R2, EQTN, MOB3B, PSMC3,
CELF1, RAPSN, SENP5, RPL35A, DRC9, LMLN, ANKRD18DP, UBXN7, RNF168, SMCO1, NRROS, WDR53, CEP19, PIGX, FBXO45, CDKN2A, LRP4-AS1, SNORD67, MIR5582, IFNB1, IFNW1, PCYT1A, TUSC1, TM4SF19, DYNLT2B,
TM4SF19-DYNLT2B, MAGEF1, ZNF639, GNB4, MFN1, KCNMB3, TMEM74, PACSIN3, DDB2, ARFGAP2, SLC39A13, SLC51A, TNK2, SACK1A-AS1, MIR4663, SACK1A, TBC1D31, BDH1, FYTTD1, MIR4797, DLG1-AS1, USP32P2, MGC2889, ATP13A5, PLAAT1,
CKAP5, ZNF408, HAS2, HAS2-AS1, LINC01014, IFT74, CAAP1, PLAA, ZMAT3, IFNA16, OPA1, OPA1-AS1, ABCF3, DVL3, ABCC5-AS1, HTR3D, EIF2B5, HTR3E, CAMK2N2, SNORD66, EIF4G1, PSMD2, CHRD, THPO, FAM131A,
CLCN2, POLR2H, EHHADH-AS1, EPHB3, C3orf70, FLJ46066, MCCC1, B3GNT5, LAMP3, USP13, SNHG33, ATP11B, MRPL47, NDUFB5, CREB3L1, DGKZ, CHRM4, MIR4688, MDK, TTC14, DMRTA1, MIR4471, PABPC1, SNX31, ZDHHC19,
DSCC1, POP1, MIR4789, MIR922, TFRC, ERICH5, DERL1, FBXO32, ZHX1, C8orf76, ZHX1-C8orf76, PAK2, LRCH3, MTBP, NTAQ1, DLG1, MIR3160-2, MIR3160-1, ARHGAP1, LRP4, FREY1, MAPK8IP1, F2, LOC100506422, LARGE2,
PEX16, SEMA6D, ATG13, EHHADH, MELTF-AS1, LOC220729, MELTF, ATP13A3, GP5, LSG1, ATP13A3-DT, LINC00887, FAM43A, HES1, LOC647323, DPPA2P3, PARL, MIR1224, ALG3, VWA5B2, ABCC5, MAP6D1, HTR3C, KCNMB2, LOC286359,
ACTL6A, SOX2, CD82, EMC2, UTP23, MIR3610, RAD21-AS1, RAD21, MCF2L2, CCDC39, COL14A1, ZNF706, NACA4P, SLEAR, YWHAZ, COX6C, ANKRD46, POLR2K, FBXO43, MIR5680, RRM2B, UBR5, KLF10, DCUN1D1, TAF2,
MTDH, RPL30, SNORA72, RIDA, ATP6V1C1, MIR548A3, AZIN1, RUBCN, LINC00885, LGALS9C, MRPL13, SYT13, ATAD2, TP53I11, CRY2, SLC35C1, TMEM70, ELOC, FLJ39080, MIR2052, HARBI1, HRG, AHSG, LOC253573, FETUB,
TBCCD1, CRYGS, ENY2, TRHR, EBAG9, NUDCD1, LRRC15, CPN2, RNF19A, AP2M1, KLHL24, ECE2, RFC4, EIF4A2, SNORA4, MIR1248, SNORA81, ADIPOQ-AS1, SNORA63, SNORD2, ADIPOQ, STAU2-AS1, LOC100131635, RTP2, SST,
MIR4661, AARD, LAPTM4B, PIP4P2, RPL39L, RTP4, SLC26A7, SPAG1, TMEM207, LINC01239, ABRA, DEPTOR, LOC100507384, LINC02716, RPL7, RDH10, LOC100130301, SNAR-I, GMNC, TSPYL5, KCNS2, MTERF3, RBM12B-AS1, RBM12B, TMEM67,
DCSTAMP, FAM91A1, UBE2W, LOC221122, GDAP1, DNAJC19, LRRC69, OSR2, AMBRA1, LY96, MIR5681B, MIR5681A, SAMD12-AS1, NMRAL2P, IGF2BP2-AS1, IFNA17, CCN3, PKHD1L1, SENP2, ZFHX4-AS1, LOC100507391, VPS8, LOC100287846, BCL6, PI15,
CIBAR1, EIF3H, DISP1, OTUD6B, NECAB1, RTP1, MASP1, MED30, MIR378D2, PDP1, MIR944, CLDN1, CLDN16, ODF1, ZBTB10, KLHL38, NIPAL2, TERF1, LOC100500773, CFAP418, PLEKHF2, UQCRB, GEM, CALB1, BAALC-AS2,
DCAF13, MIR3151, RIPK2, LRP12, COLEC10, ENPP2, MIR875, MIR599, HEY1, FXR1, TRA2B, RMDN1, ATP6V0D2, KCNV1, LINGO2, CACNA1D, LINC00293, C8orf88, LINC00578, ZHX2, DNAJB11, FABP5, PMP2, FABP4, FABP9,
FABP12, PEX2, PEX5L, E2F5, RBIS, HNF4G, CPNE3, LINC02906, BANK1, CA1, CA13, CA3, CA2, IL7, TPRG1-AS2, PSKH2, EIF3E, LPP-AS2, FLJ42393, TMEM41A, FSBP, TMEM64, RGS22, MIR5708, DECR1,
IFNA5, NDUFAF6, TP53INP1, INTS8, MATN2, DCAF4L2, CCNE2, NBN, SLC25A32, BAALC-AS1, CCDC50, ANXA13, FAM74A4, OSGIN2, STMN2, ZNF385B, GLI3, LRRCC1, CHST1, PRDM11, SYBU, KNG1, IGF2BP2, SLC30A8, ZFAND1,
SLC10A5, IMPA1, WWP1, PHF21A, PKIA, MAL2, SNTB1, ZC2HC1A, OSTN, PYDC2, RSPO2, FLJ46284, MIR548AO, TRIQK, YEATS2, SNX16, ACAP2, ANGPT1, IFNA14, P3H2, TNFRSF11B, LINC01298, PTDSS1, SBSPON, LOC100288748,
ESRP1, DPY19L4, MIR3150A, MIR3150B, CHMP4C, BAALC, CTHRC1, PTPRJ, SDC2, TMEM44-AS1, MRPS28, SOX2-OT, KLHL9, MSC, FER1L6-AS1, KLHL6, CIBAR1-DT, ZNF704, UTS2B, DGKG, TSPAN18, LINC00536, REXO1L1P, TPD52, ZFHX4,
TRPA1, LOC392232, CDH17, TMEM44, CPQ, IFNA6, IFNA13, IFNA2, MIR31HG, CRISPLD1, CNGB3, TRAM1, ETV5, SNAI2, FNDC3B, LOC100132891, ALKAL1, NPBWR1, SOX17, JPH1, RAD54B, UBE2V2, SNHG6, SNORD87, TCEA1,
MIR2053, CEBPD, ATP13A4, VCPIP1, C8orf44, FZD6, VXN, MIR548D1, MIR548AA1, MYBL1, PRDM14, DPYS, LINC01289, LOC286189, MCM4, LACTB2, LOC286190, CRH, LINC00967, CLXN, TRIM55, RRS1-DT, PPDPFL, STAU2, MOS,
SNORD54, RPS20, SBF1P1, MRPL15, LYPLA1, MB21D2, GDF6, XXYLT1, COPS5, PCMTD1, TCF24, CSPP1, ELAVL2, RP1, LINC00534, PTTG3P, IFNA22P, RRS1, ADHFE1, PPP1R42, APOD, ATP6V1H, TEK, LINC01299, CHCHD7,
SDR16C5, PLAG1, TMEM68, TGS1, LINC00968, CYP7A1, SULF1, MIR124-2, MIR124-2HG, TPRG1, SLCO5A1, SGK3, C8orf44-SGK3, MAML2, MCMDC2, LINC00251, LINC00588, LOC286177, BHLHE22, LOC401463, ARMC1, ZFPM2, SLC7A13, NCOA2, BPNT2,
UBXN2B, DNAJC5B, RB1CC1, MMP16, SDCBP, PENK, GGH, YTHDF3, TTPA, STK3, RGS20, NKAIN3, CYP7B1, MTFR1, SPI1, PDE7A, TBL1XR1, IFNA8, TTLL2, NSMAF, IFNA1, OPRK1, MLIP, MIR31, RUNX1T1,
FOCAD, FAM66A, LOC100507651, MIR548AA2, MIR548D2, PIK3CA, MAP3K13, TOX, MIR548H4, IFNE, MIR4470, ASPH, C8orf34, PRKDC, XKR9, ARFGEF1, EXT1, ADARB2, LGSN, LIPH, PREX2, CA8, RAB2A, NAALADL2-AS3, LYN,
LOC100130298, ST18, FER1L6, DHRS4L2, UNC93A, MBD5, PTP4A1, LOC100505718, SAMD12, TRPS1, GPAM, XG, ADD3-AS1, CC2D2B, ENTPD1, ADD3, XPNPEP1, IL1RAP, ZDHHC6, BAG1, SPINK4, XKR4, AQP7, NFX1, CHMP5,
MUC4, DNAJA1, TSPEAR, SKAP1, PHF3, GRHL2, SIT1, ARHGEF39, CCDC107, RMRP, PAG1, TESK1, CD72, MIR4667, ACSL5, CIMIP2B, CDKN2B-AS1, MIR4295, SMU1, VPS13B, CREB3, TLN1, TPM2, CA9, NPR2,
GBA2, MSMP, RGP1, HINT2, SPAG8, FAM221B, OR13J1, SPAAR, HRCT1, TMEM8B, OR2S2, TECTB, FAM110B, DCAF12, REXO6P, ATP8B5P, MIR548A2, AQP3, CNBD1, B4GALT1
